# positive regulation of macroautophagy (GO:0016239)

Organism: Saccharomyces cerevisiae
Source: YeastEnrichr library GO Biological Process 2018
Set type: genes annotated to a Gene Ontology biological process

Genes (18):
- ATG11 (autophagy protein ATG11)
- ATG17 (protein kinase regulatory subunit ATG17)
- ATG23 (Atg23p)
- CLG1 (Clg1p)
- EPL1 (Epl1p)
- ESA1 (NuA4 histone acetyltransferase complex catalytic subunit ESA1)
- FAR11 (Far11p)
- GCN1 (Gcn1p)
- GCN2 (serine/threonine-protein kinase GCN2)
- PCL1 (Pcl1p)
- PHO85 (cyclin-dependent serine/threonine-protein kinase PHO85)
- RPD3 (histone deacetylase RPD3)
- SNF1 (AMP-activated serine/threonine-protein kinase catalytic subunit SNF1)
- TRS33 (Trs33p)
- VPS34 (phosphatidylinositol 3-kinase VPS34)
- VPS51 (Vps51p)
- VPS52 (Vps52p)
- YVH1 (tyrosine protein phosphatase YVH1)
